# NEURODEVELOPMENTAL DISORDER WITH HYPOTONIA, NEONATAL RESPIRATORY INSUFFICIENCY, AND THERMODYSREGULATION

Organism: Rattus norvegicus
Source: Rat Genome Database disease ontology annotations
Evidence codes: ISO sequence orthology

This disease is a severe autosomal recessive disorder characterized by neonatal respiratory distress, poor feeding, and impaired global development. Affected individuals are unable to walk or speak and have poor or absent eye contact.

Genes annotated directly (1):
- Ralgapa1 (Ral GTPase activating protein catalytic subunit alpha 1): ISO from OMIM; ISO from ClinVar PMID:25741868

Identifier: DOID:9001503
Synonyms: NEDHRIT
Parent terms: is a neonatal respiratory failure; is a Neurodevelopmental Disorders; is a Muscle Hypotonia
